# MP_DECREASED_PP_CELL_NUMBER

Organism: Mus musculus
Source: MSigDB 2026.2.Mm, Mammalian Phenotype Ontology

reduced number of the polygonal pancreatic polypeptide producing cells in the islets of Langerhans in the pancreas

Members (5):
Zfp800, Nkx2-2, Aqp7, Sox9, Insm1

Exact source: MP:0009186
